Gene list: GOBP_RIBONUCLEOPROTEIN_COMPLEX_BIOGENESIS
Species: Homo sapiens
Database: MSigDB 2026.2.Hs, GO biological process
Description: ribonucleoprotein complex biogenesis
Exact source: GO:0022613

Members (471):
AAR2, AATF, ABT1, ADAR, AFG2A, AFG2B, AGO1, AGO2, AGO3, AGO4, AIRIM, AK6, ATM, ATR, BMS1, BOP1, BRIX1, BUD13, BUD23, BYSL, C1D, C1QBP, CD2BP2, CELF1, CELF2,
CELF3, CELF4, CELF5, CELF6, CENATAC, CINP, CLNS1A, CLP1, COIL, COPRS, CRNKL1, CUL4A, CUL4B, DCAF13, DDX1, DDX10, DDX18, DDX20, DDX23, DDX27, DDX28, DDX31, DDX39B, DDX3X, DDX42,
DDX46, DDX47, DDX49, DDX52, DDX54, DDX55, DENR, DHX29, DHX30, DHX37, DHX9, DICER1, DIMT1, DIS3, DKC1, DNTTIP2, DROSHA, EBNA1BP2, EFL1, EFTUD2, EIF1AX, EIF2A, EIF2D, EIF2S2, EIF2S3,
EIF2S3B, EIF3A, EIF3B, EIF3C, EIF3CL, EIF3D, EIF3E, EIF3F, EIF3G, EIF3H, EIF3I, EIF3J, EIF3K, EIF3L, EIF3M, EIF5, EIF5B, EIF6, EMG1, EPRS1, ERAL1, ERI1, ERI2, ERI3, ESF1,
EXOSC1, EXOSC10, EXOSC2, EXOSC3, EXOSC4, EXOSC5, EXOSC7, EXOSC8, EXOSC9, FASTKD2, FAU, FBL, FBLL1, FCF1, FDXACB1, FGF12, FSAF1, FTSJ3, GAPDH, GAR1, GCFC2, GEMIN2, GEMIN4, GEMIN5, GEMIN6,
GEMIN7, GEMIN8, GLUL, GRWD1, GTF3A, GTPBP10, GTPBP4, GTPBP6, GTPBP8, HEATR1, HEATR3, HSP90AA1, HSP90AA2P, HSP90AB1, HSP90AB3P, HSP90AB4P, HTATSF1, IMP3, IMP4, ISY1, KAT2B, KHDC4, KRI1, KRR1, LAS1L,
LSG1, LSM2, LSM3, LSM4, LSM5, LSM6, LSM7, LSM8, LTO1, LTV1, LUC7L, LUC7L2, LUC7L3, LYAR, MAK16, MALSU1, MCAT, MCTS1, MDN1, METTL15, METTL15P1, METTL17, METTL18, METTL25B, METTL5,
MIURF, MPHOSPH10, MPHOSPH6, MPV17L2, MRM1, MRM2, MRM3, MRPS2, MRTO4, MTERF3, MTERF4, MTG1, MTG2, MTIF2, MTREX, MYG1, NAF1, NAT10, NCBP1, NDUFAB1, NGDN, NGRN, NHP2, NIP7, NMD3,
NOA1, NOB1, NOC2L, NOC4L, NOL10, NOL11, NOL3, NOL6, NOL7, NOL8, NOL9, NOLC1, NOM1, NOP10, NOP14, NOP16, NOP2, NOP53, NOP56, NOP58, NOP9, NOPCHAP1, NPM1, NSA2, NSUN2,
NSUN4, NSUN5, NSUN6, NUDT16, NUFIP1, NUP160, NUP88, NVL, PAK1IP1, PDCD11, PDCD2, PDCD7, PELP1, PES1, PHF5A, PIH1D1, PIH1D2, PIN4, PNO1, POP1, POP4, PPAN, PRKDC, PRKRA, PRMT3,
PRMT5, PRMT7, PRP4K, PRPF18, PRPF19, PRPF3, PRPF31, PRPF39, PRPF4, PRPF6, PRPF8, PSIP1, PTGES3, PUF60, PWP1, PWP2, RAN, RBFA, RBIS, RBM10, RBM34, RBM42, RBM5, RBMX2, RCC1L,
RCL1, REXO1, REXO1L1P, REXO4, REXO5, RIOK1, RIOK2, RIOK3, RNASEL, RPF1, RPF2, RPL10L, RPL11, RPL13A, RPL14, RPL26, RPL27, RPL35, RPL35A, RPL37, RPL5, RPL7, RPL7A, RPL7L1, RPLP0,
RPLP0P6, RPP40, RPS11, RPS12, RPS13, RPS14, RPS15, RPS15A, RPS16, RPS17, RPS19, RPS19BP1, RPS21, RPS23, RPS24, RPS25, RPS27, RPS27A, RPS27L, RPS28, RPS3A, RPS4X, RPS5, RPS6, RPS7,
RPS8, RPS9, RPSA, RPSA2, RPUSD1, RPUSD2, RPUSD3, RPUSD4, RRP1, RRP15, RRP1B, RRP36, RRP7A, RRP7BP, RRP9, RRS1, RSL24D1, RSRP1, RUVBL1, RUVBL2, SART1, SART3, SBDS, SCAF11, SCNM1,
SDAD1, SDE2, SENP3, SETX, SF1, SF3A1, SF3A2, SF3A3, SF3B1, SF3B2, SF3B3, SF3B4, SF3B5, SF3B6, SFSWAP, SHQ1, SIRT7, SLU7, SLX9, SMN1, SMN2, SNIP1, SNRNP200, SNRNP25, SNRNP27,
SNRNP35, SNRNP40, SNRNP48, SNRNP70, SNRPA, SNRPA1, SNRPB, SNRPB2, SNRPC, SNRPD1, SNRPD2, SNRPD3, SNRPE, SNRPF, SNRPG, SNU13, SPOUT1, SRFBP1, SRPK1, SRPK2, SRPK3, SRSF1, SRSF10, SRSF12, SRSF5,
SRSF6, SRSF9, STRAP, SURF6, SYNCRIP, TAF12-DT, TAF9, TARBP2, TBL3, TCOF1, TEX10, TFB1M, TFB2M, TGS1, TMA16, TRMT112, TSN, TSNAX, TSR1, TSR2, TSR3, TSSC4, TUFM, TXNL4A, TXNL4B,
U2AF2, URB1, URB2, USP16, USP36, USP39, USP4, UTP11, UTP14A, UTP14C, UTP15, UTP18, UTP20, UTP23, UTP25, UTP3, UTP4, UTP6, VCX, WDR12, WDR18, WDR3, WDR36, WDR43, WDR46,
WDR55, WDR74, WDR75, WDR77, WEE2-AS1, XAB2, XPO1, XRCC5, XRN2, YBEY, YJU2, YTHDC1, YTHDF2, ZCCHC4, ZMAT5, ZNF574, ZNF622, ZNF658, ZNHIT3, ZNHIT6, ZRSR2
